GO term: positive regulation of CAMKK-AMPK signaling cascade
Species: Bos taurus
Database: Gene Ontology annotations
Description: Any process that activates or increases the frequency, rate or extent of CAMKK-AMPK signaling cascade.
Identifier: GO:1905291
Synonyms: up regulation of CAMKK-AMPK signaling cascade; up-regulation of CAMKK-AMPK signaling cascade; upregulation of CAMKK-AMPK signaling cascade
Parent terms: is a positive regulation of calcium-mediated signaling; is a regulation of CAMKK-AMPK signaling cascade
Regulates: positively regulates CAMKK-AMPK signaling cascade
Aspect: biological process
Evidence codes: IEA electronic annotation; ISS sequence or structural similarity

Genes annotated directly (2):
- HTT (huntingtin): involved in, IEA
- PCP4 (Purkinje cell protein 4): involved in, ISS; IEA
